Gene list: Polycystin cation channel, PKD1/PKD2
Species: Homo sapiens
Database: Harmonizome dataset InterPro Predicted Protein Domain Annotations
Link: https://www.ebi.ac.uk/interpro/entry/IPR013122
Set type: protein domain
Association: protein-protein domain associations by sequence similarity to domain signatures
Measurement: association by computational motif search

Genes (11):
- MCOLN3 (mucolipin TRP cation channel 3)
- PKD1L3 (polycystin 1 like 3, transient receptor potential channel interacting)
- PKD2L1 (polycystin 2 like 1, transient receptor potential cation channel)
- PKD1L1 (polycystin 1 like 1, transient receptor potential channel interacting)
- PKD1L2 (polycystin 1 like 2 (gene/pseudogene))
- PKD1 (polycystin 1, transient receptor potential channel interacting)
- PKD2L2 (polycystin 2 like 2, transient receptor potential cation channel)
- PKDREJ (polycystin family receptor for egg jelly)
- PKD2 (polycystin 2, transient receptor potential cation channel)
- MCOLN2 (mucolipin TRP cation channel 2)
- MCOLN1 (mucolipin TRP cation channel 1)
